# positive regulation of vascular endothelial growth factor receptor signaling pathway

Organism: Drosophila melanogaster
Source: Gene Ontology annotations
Aspect: biological process
Evidence codes: IGI genetic interaction

Any process that activates or increases the frequency, rate or extent of vascular endothelial growth factor receptor signaling pathway activity.

Genes annotated directly (1):
- CkIalpha (Casein kinase Ialpha): involved in, IGI with Pvr PMID:34751396

Identifier: GO:0030949
Synonyms: positive regulation of vascular endothelial growth factor receptor signalling pathway; positive regulation of VEGF receptor signaling pathway; positive regulation of VEGF receptor signalling pathway; up regulation of vascular endothelial growth factor receptor signaling pathway; up-regulation of vascular endothelial growth factor receptor signaling pathway; upregulation of vascular endothelial growth factor receptor signaling pathway
Parent terms: is a positive regulation of signal transduction; is a regulation of vascular endothelial growth factor receptor signaling pathway
Regulates: positively regulates vascular endothelial growth factor receptor signaling pathway
